# CAT tailing

Organism: Saccharomyces cerevisiae S288C
Source: Gene Ontology annotations
Aspect: biological process
Evidence codes: IDA direct assay; IMP mutant phenotype

The C-terminal elongation of 60S-anchored stalled nascent polypeptide chains with untemplated alanine and threonine tails (CAT tails). CAT tails participate in the recognition of stalled nascent chains by the ribosome quality control system.

Genes annotated directly (2):
- RQC2 (Rqc2p): involved in, IDA PMID:26934223; IDA PMID:27129255; IDA PMID:28751611; IDA PMID:31133701; 2 more
- HYP2 (translation elongation factor eIF-5A): involved in, IDA PMID:36804914

Identifier: GO:0140708
Parent terms: is a cytoplasmic translational elongation; part of rescue of stalled cytosolic ribosome; part of ribosome-associated ubiquitin-dependent protein catabolic process
